Organism: Danio rerio
Source: FishEnrichr library Phenotype GeneRIF
Set type: genes linked to the term through PubMed papers that mention both

Genes (18):
- ddx39ab (DExD-box helicase 39Ab)
- prdm1a (PR domain containing 1a, with ZNF domain)
- ube4b (ubiquitination factor E4B, UFD2 homolog (S. cerevisiae))
- lama2 (laminin subunit alpha 2)
- smyd1b (SET and MYND domain containing 1b)
- mef2b (myocyte enhancer factor 2b)
- nkx2.7 (NK2 transcription factor related 7)
- unc45b (unc-45 myosin chaperone B)
- hspb1 (heat shock protein family B (small) member 1)
- mef2d (myocyte enhancer factor 2d)
- mef2ca (myocyte enhancer factor 2ca)
- mef2aa (myocyte enhancer factor 2aa)
- mef2ab (myocyte enhancer factor 2ab)
- tal1 (T-cell acute lymphocytic leukemia 1)
- unc45a (unc-45 myosin chaperone A)
- mef2cb (myocyte enhancer factor 2cb)
- nkx2-5 (NK2 homeobox 5)
- isl1a (ISL LIM homeobox 1a)

Set: cardiac muscle myoblast
